Organism: Homo sapiens
Source: Orphanet rare diseases and associated genes

Associated genes (3):
- ING1 (inhibitor of growth family member 1): disease-causing somatic mutation(s), PMID:10866301
- PTEN (phosphatase and tensin homolog): disease-causing somatic mutation(s), PMID:11801303
- TNFRSF10B (TNF receptor superfamily member 10b): major susceptibility factor, PMID:9721831

Disease: Squamous cell carcinoma of the hypopharynx
A rare head and neck tumor characterized by a malignant epithelial neoplasm with evidence of squamous differentiation, most commonly located in the piriform sinus, less frequently the posterior pharyngeal wall or the postcricoid area. The tumor can spread directly to adjacent structures or metastasize via lymphatic and blood vessels to regional lymph nodes, or lung, liver, and bones, respectively. Primary risk factors are tobacco smoking and (to a lesser extent) alcohol consumption. Patients may present with odynophagia, dysphagia, signs and symptoms related to a neck mass, voice changes, otalgia, and constitutional symptoms.
Identifier: ORPHA:494547
Parent terms: is a Squamous cell carcinoma of head and neck
